Gene group: Solute carrier family 28 (SLC28)
Species: Homo sapiens
Database: HGNC gene groups
Description: References: PMID:23506887.
Identifier: HGNC group 2179
Parent terms: subgroup of Solute carrier families (SLC)

Members (3):
- SLC28A1 (solute carrier family 28 member 1)
- SLC28A3 (solute carrier family 28 member 3)
- SLC28A2 (solute carrier family 28 member 2)
